PMC3648790 F4
Homo sapiens, Enrichr library PFOCR Pathways 2023

Study: PMC3648790
Set type: genes read from a pathway figure of a published paper
Resource: https://pfocr.wikipathways.org/

Genes (20):
ASXL1, ASXL2, BAP1, BMI1, CBX7, EED, EZH2, H3-3A, H3-3B, IDH1, IDH2, JARID2, KDM6A, MMUT, PRC1, RBBP4, RBBP7, RING1, RNF2, SUZ12
